Organism: Drosophila melanogaster
Source: Gene Ontology annotations
Aspect: molecular function
Evidence codes: IBA biological aspect of ancestor

Genes annotated directly (1):
- Dtd: enables, IBA

GO term: D-tyrosyl-tRNA(Tyr) deacylase activity
Catalysis of the reaction: D-tyrosyl-tRNATyr + H2O = D-tyrosine + tRNATyr. Removal of a D-tyrosine from a charged tRNA(Tyr).
Identifier: GO:0051500
Parent terms: is a D-aminoacyl-tRNA deacylase activity
